Organism: Homo sapiens
Source: ChEA3 tissue library, innate immunity
Content: genes co-expressed with the factor in samples of this tissue

Co-expressed genes (300):
DCBLD2, EML1, PDLIM3, COL4A1, COL6A2, DSEL, LOXL2, WEE1, TSPAN9, MEST, CAV2, PLEKHA6, OSMR, SLIT2, KIAA1217, GPC1, ADAMTS16, ARHGEF12, DNAH5, CALD1, PROX1, P3H4, COL4A2, GPC6, CHRNA7,
CAV1, EDIL3, KCNG1, GPR173, THBS2, P3H3, SORBS2, CDH6, RBMS3, BMERB1, LAMB1, SPARC, CCDC110, ARHGAP29, PLS3, COL6A3, COL1A1, COL5A1, GJC1, MXRA5, LARP6, NCAM1, LOXL1, COL3A1, PTK2,
BACE2, SLC29A4, GJA1, MSI1, GPR37, RPGRIP1L, CFL2, SEMA5A, CAMK2N1, TMEM263, PPP1R14C, NEFM, TPM1, AMPH, CTTN, IGF1R, COL5A2, AMOTL1, LSAMP, LNX1, LZTS1, GNG12, TUSC3, NTRK3, RILPL1,
IGF2BP2, IFT81, GOLM2, MATN2, DOCK7, NRN1, CPT1C, DST, GPRC5B, KLHL7, DNMT3A, NGEF, EXTL3, MEIS3, SLC22A23, B3GALT1, DIP2C, UACA, ALDH7A1, CADM1, RHOBTB3, ANTXR1, MYO3A, PSIP1, GAP43,
SYNM, BMPR1A, TNC, RNF182, DBN1, SLC12A2, FSD1, CPXM1, RAPGEF4, PLCD3, KIF3B, PXYLP1, NUAK1, FAT1, FLNC, VAMP2, VGLL4, PGM2L1, SNX7, MDK, GABRG3, LAMA4, AS3MT, HECW1, NCKAP1,
DLK1, CAMK2D, VLDLR, ADAM23, SLC2A10, CSNK1E, GPRASP3, TMEM98, SYTL2, RNF150, EN2, SLC44A3, CHN1, GRIN2A, BMP7, SMARCA1, NPTX2, DOK5, ENOX1, PXDN, PCDHA4, PTK7, CACNG8, COL18A1, C3orf70,
BDNF, TSPAN6, RCAN2, KIRREL1, TEAD2, COL12A1, EGFR, HAP1, DPPA4, CEP89, CHST8, ID4, SUCO, TSPAN5, MXRA7, LOX, CALU, LYPD6, ARHGEF10, CACNA1C, SLC4A8, PAWR, CNTNAP2, FZD7, ENAH,
JAM3, GRM2, DENND2B, TTC19, ZNF395, MAGED1, COL2A1, CHGA, FSTL1, COL7A1, DDR1, YAP1, PARD3, ELN, LAPTM4B, IGDCC4, LAMC1, RND3, PPP1CB, MAST4, SCG2, GABRA5, PRSS23, PLOD2, TTLL7,
TRIB2, FKBP10, SEMA6C, SYT5, ARMCX3, FMN2, CCDC3, SGCE, FRZB, JAG1, SFRP1, HMCN1, CMBL, LAMA2, TPM2, SLC25A4, MAP9, MYH7, ACVR2B, CRIP2, FZD10, SEMA6D, CDH13, ST8SIA1, BEX3,
UCHL1, COL27A1, PCDH15, MLLT11, PCDH8, SRRM4, PLEKHG4B, PRICKLE2, RUFY2, NALF1, GBX2, TMEM67, CDH4, PAM, PIEZO2, COL6A1, SVOP, ZNF605, FAM171B, POSTN, ADAMTS12, AEBP1, PLEKHG1, CELF4, TMEM132D,
PLAT, SPTBN1, ARL10, FGF12, IFT22, TLCD2, TJP1, C1orf198, CDC42BPA, MAGED2, ARMCX2, AADAT, PCDHB2, ERBB2, PIRT, MIR1915HG, PCDH7, GALNT17, AKAP12, CAP2, GDF10, MAPK8IP1, MAGED4B, NACAD, WWTR1,
PLCE1, YES1, NXN, COL1A2, MAP4, NES, LRRC49, SYTL5, NASP, HACE1, KIFAP3, STC2, MCHR1, INTU, LTBP3, NAV3, MYH10, TBC1D24, CAPN5, ADCY2, SGCB, DAB1, MOXD1, SPEG, CACNA1B

Transcription factor: SNAI2 (snail family transcriptional repressor 2)
